Organism: Homo sapiens
Source: ChEA3 tissue library, colon
Content: genes co-expressed with the factor in samples of this tissue

Co-expressed genes (300):
OR6C68, PDCL2, C10orf62, RP11-85L21.5, PGBD4P2, MTCO2P6, RD3L, RP11-119H12.3, RP11-163O19.16, CYB5AP4, EI24P3, MTCYBP20, MTCO1P21, TRIM49B, MTND5P27, RP11-666F17.2, GINS3, TMEM225, DEFB127, PANX3, RBM22P13, CTB-47B8.4, SLC25A51P3, MEIG1, SPATA31D4,
RP11-368N21.1, LRRIQ3, AUNIP, MTND4P25, OR5AK3P, BLACE, HMGB3P2, CTD-2165H16.3, ZNF311, KLF17, B3GALNT2P1, SRSF10P1, ZNF365, RP4-603I14.3, OR10A6, MTND5P35, EXOG, OR8K2P, RP11-106D4.3, ANKUB1, SSR1P2, RP11-812D23.1, NLRP8, RP11-521P1.1, RP1-69B13.2,
RP4-775D17.1, USP37, BNIP3P26, AC007041.2, ITGB3BP, PRAMEF15, BTF3L4, OR2H4P, FAM78B, WDR89, RP11-766F14.2, NEFHP1, OR2AL1P, CTD-2350C19.5, RPL29P32, CTC-429C10.7, AC008264.4, HMGB3P3, OR51P1P, RP11-192C21.3, CTB-31N19.4, ZNF614, WDR5B, RP11-1217F2.22, KICS2,
AC005776.1, RPL7P34, RP11-312A15.1, U66059.29, RUMY1, BCL2L12P1, RP1-91J24.1, OR4D1, EIF4A1P1, NR1H5P, TMPRSS11A, RP11-184B22.2, RP11-33E15.1, RP11-91J3.1, RP11-72B4.2, PRELID3BP4, SHQ1, TPRG1, ZP4, RP11-344P13.3, NLN, AC115283.1, PPP3R2, CPSF2, OR5B17,
RNF8, OR7A10, NLRP13, SOCS5P3, ZNF16, NPM1P11, RP11-560O20.1, COA7, RNF19BPY, CLEC2A, RBM28, RAD23BP3, RP11-268I9.1, MCM8, TTL, EIF4A1P8, PARPBP, TATDN2P3, RPL7L1P10, GP5, PAFAH1B2, AC007204.3, FAM197Y2, TBC1D21, AC060834.2,
AC093698.4, RP11-131K17.1, ZIM2, AC004381.6, OR5J1P, NPM1P52, MMP27, OR52L2P, KIAA1143, MTCO1P6, C8orf74, OR10AA1P, BPIFB5P, CEP97, TLR12P, OR5BH1P, TRIM59, DHX57, ARMC10, SRRD, HS6ST3, OR8D1, RP11-576N17.4, RP11-626K17.5, VN1R32P,
RAET1M, RP11-697E23.1, MTCYBP31, SPRR4, RP11-204E4.4, OR52H1, RP11-14I2.2, RP11-944L7.6, HSFY4P, FAR2P1, GPATCH11P1, PSAT1P2, ARL5AP3, UTP15, PACRG, OR7G1, ZNF519P1, RP11-501M7.1, MTND4P5, OR10H3, EEF1AKMT3, MRPL51P2, AC006499.6, SEH1L, BLOC1S5,
RP11-407P18.1, KRTAP19-1, AC010141.8, SNX6P1, DUXAP9, LYPLA2P2, ZNF736P11Y, CTD-2210A23.1, AHCYP7, XXBAC-BPGBPG24O18.1, CTBP2P2, FAM151B, RP11-155G15.3, BANF1P1, AC092013.1, ART2BP, KRT17P4, DEPDC4, DGKE, MTND4P28, WARS2P1, CEP78, RPL17P45, AFG1L, AP000350.7,
HAUS8P1, PCNPP1, MTND6P20, THUMPD1, DUX4L37, NIFK, OR4A40P, NEK2, CDIN1, MDGA2, ZNF695, GOLGA6L10, VIRMA, RP11-642E20.3, OR5E1P, VN1R81P, CCND3P2, AP000435.3, CTD-2228K2.2, MTPAP, RP3-455H14.1, ESCO2, MRGPRD, PTCHD3, CBX3P2,
PRAMEF11, AC016907.2, WDR12, PAXIP1, HTR1E, CCDC148, SKA1, RP11-466J24.1, RPS2P41, DNAH8, PRAMEF29P, RP5-966M1.7, RP1-288M22.1, RPS5P2, MTCO2P21, RP11-59H7.1, RP11-111F5.1, LHX9, OR5AC4P, DEFB132, GEMIN2, C8orf44, MTCO3P15, ZNF280C, RP11-385D13.1,
OR5BR1P, ACTR3B, RP11-386B13.1, HAUS6, THEM4, RP11-474C8.3, RP11-794P6.2, HACD3, OFD1P3Y, CTD-2132H18.5, RPL17P46, RBM17P3, DDX43P2, MRPL30, CALM1P2, KCNJ11, SPTA1, RP4-604G5.3, RP5-879K22.1, RP11-375D13.1, RP4-562J12.1, FAM47A, UBDP1, ZNF705G, ADAM18,
XXBAC-BPG34I8.3, RP11-454K7.2, PFN4, GSTCD, RP11-453D21.1, RP11-395E19.4, DCLRE1C, DEFB107B, STH, ATF1P1, AL023875.1, THNSL1, CTD-2179L22.1, SLC25A14, GRHL1, OR6K4P, RP5-1136G13.1, RP11-2L13.1, ERVV-1, DBT, MEMO1, RP11-101B14.1, YIPF6, MTCO3P40, PRORY

Transcription factor: ZNF565 (zinc finger protein 565)
